# axonemal dynein complex assembly

Organism: Canis lupus familiaris
Source: Gene Ontology annotations
Aspect: biological process
Evidence codes: IBA biological aspect of ancestor; IEA electronic annotation

The aggregation, arrangement and bonding together of a set of components to form an axonemal dynein complex, a dynein complex found in eukaryotic cilia and flagella, in which the motor domain heads interact with adjacent microtubules to generate a sliding force which is converted to a bending motion.

Genes annotated directly (1):
- TTC12 (tetratricopeptide repeat domain 12): involved in, IBA; IEA

Genes annotated directly: involved in, IEA; IBA (5):
DNAAF2, DNAAF3, DNAAF6, DRC1, DRC2

Genes annotated directly: involved in, IEA (6):
- DAW1 (dynein assembly factor with WD repeats 1)
- DNAAF1 (dynein axonemal assembly factor 1)
- CCDC40 (coiled-coil domain 40 molecular ruler complex subunit)
- DNAAF11 (dynein axonemal assembly factor 11)
- DNAAF19 (dynein axonemal assembly factor 19)
- DNAI4 (dynein axonemal intermediate chain 4)

Further genes annotated to more specific terms (18):
- CCDC39 (coiled-coil domain 39 molecular ruler complex subunit)
- CCDC63 (coiled-coil domain containing 63)
- DNAAF4 (dynein axonemal assembly factor 4)
- DNAAF5 (dynein axonemal assembly factor 5)
- DNAH12 (dynein axonemal heavy chain 12)
- DNAH17 (dynein axonemal heavy chain 17)
- DNAH2 (dynein axonemal heavy chain 2)
- DNAH3 (dynein axonemal heavy chain 3)
- DNAH7 (dynein axonemal heavy chain 7)
- DNAH8 (dynein axonemal heavy chain 8)
- DNAI1 (dynein axonemal intermediate chain 1)
- DNAI2 (dynein axonemal intermediate chain 2)
- DNAI3 (dynein axonemal intermediate chain 3)
- DNAL1 (dynein axonemal light chain 1)
- ODAD1 (outer dynein arm docking complex subunit 1)
- ODAD3 (outer dynein arm docking complex subunit 3)
- ODAD4 (outer dynein arm docking complex subunit 4)
- ZMYND10 (zinc finger MYND-type containing 10)

Identifier: GO:0070286
Synonyms: dynein arm assembly
Parent terms: is a protein-containing complex assembly; part of axoneme assembly
Child terms with annotated genes: outer dynein arm assembly (16); inner dynein arm assembly (13)
